GO term: mitotic telophase
Species: Candida albicans SC5314
Database: Gene Ontology annotations
Description: The cell cycle phase which follows anaphase during M phase of mitosis and during which the chromosomes arrive at the poles of the cell and the division of the cytoplasm starts.
Identifier: GO:0000093
Parent terms: is a telophase; part of mitotic M phase
Aspect: biological process
Evidence codes: IMP mutant phenotype

Genes annotated directly (1):
- CDC20 (ubiquitin-protein transferase activating protein): acts upstream of or within, IMP PMID:21398510
